Set: WHI3
Species: Saccharomyces cerevisiae
Database: YeastEnrichr library PPI Hubs BioGRID 2018
Set type: interaction partners of the named gene

Genes (380):
AAD3 ACE2 AFB1 AFI1 AFR1 AFT1 AGA1 AGE1 AHC1 AIT1 ALG12 ALY1 AMD1 ANB1 ANY1 APL3 APT2 ASE1 ASK10 ATC1 ATG7 ATP14 AUR1 AVO1 AVT5
BAP3 BAS1 BIT61 BOP3 BSC1 BTS1 BUD14 BXI1 CAF120 CAN1 CBP1 CCR4 CDC14 CDC26 CDC28 CDC39 CDC55 CDC6 CDS1 CLA4 CLB1 CLB2 CLB5 CLB6 CLN2
CLN3 COG7 COT1 COX20 CPR7 CRH1 CRM1 CRT10 CSI2 CSR1 CVM2 CYC7 CYK3 DAL3 DAT1 DBF4 DED1 DEF1 DHH1 DIG1 DIP5 DPB11 DSE2 DSE4 DSN1
DUG3 EAF5 ECL1 EGT2 ELO2 ENA1 ENA2 ENA5 EOS1 ERT1 ERV29 ESBP6 FAR10 FIG2 FKH2 FMP25 FPK1 FRK1 FRT2 FUI1 FUN19 FUN26 FUR1 FZF1 GAS3
GIP3 GIS3 GLG2 GNP1 GPA2 GPI13 GPI18 GTA1 HCH1 HEK2 HHT1 HHT2 HKR1 HLR1 HNM1 HOS3 HRR25 HSP104 HST3 HXT1 HXT5 HYP2 IES3 IGD1 IML2
INA1 IPT1 IRC23 ISC1 ISU1 ISU2 KAP120 KAP95 KEX2 KHA1 KIC1 KIN4 KRE1 KSP1 KTI11 LAM1 LAT1 LCB1 LCB4 LYP1 LYS20 MBF1 MDJ2 MDM32 MDM36
MDS3 MEP3 MET13 MET2 MGA1 MHO1 MID2 MIG2 MIG3 MIH1 MLF3 MOT2 MOT3 MPC3 MPD1 MPS1 MPS3 MPT5 MRH1 MRP2 MRPL49 MRS4 MSA2 MSC2 MSG5
MSL5 MTL1 MTO1 MUM2 MUP1 MUP3 NCE102 NCR1 NCW1 NDD1 NGL3 NOT3 NRM1 NSG2 NUM1 NUP1 NUP42 OCA5 OLE1 OPI3 OPT1 OST3 PAC1 PAH1 PCF11
PCL2 PEX8 PFA3 PGU1 PHA2 PHO8 PHO84 PIR1 PIR3 PLB1 PLC1 PMT4 POG1 POM152 POM34 POP2 POS5 PRM7 PRP28 PSY2 PTR3 PUB1 PUF2 PUF3 PUF4
PUN1 PUT3 QCR6 QCR9 RAD52 RAX1 RCE1 RFU1 RGM1 RGS2 RIM1 RIM11 RLM1 RMD5 RMD8 ROQ1 RPA14 RPO21 RRN11 RRN6 RRN7 RRP42 RSB1 RVB1 RVB2
SAG1 SAM1 SAN1 SCD6 SCS22 SCW10 SCW11 SDS23 SEA4 SEC23 SEC31 SED4 SEF1 SET2 SET6 SFP1 SIA1 SIP1 SIR2 SIT1 SIZ1 SKG3 SKT5 SLD3 SLY41
SMF3 SML1 SMP3 SNQ2 SNU13 SNX41 SOD2 SOH1 SPT15 SPT21 SRO9 SSA1 SSA2 SSB2 SSD1 SST2 STB1 STE2 STE24 STP2 STP3 STR2 SUL2 SUM1 SUT1
SVP26 SWD2 SWD3 SWE1 SWH1 SWS2 TAF9 TBF1 TDA7 TEC1 TEF4 TEM1 TIF4631 TMA17 TMC1 TOP3 TOS6 TPC1 TPH3 TPK1 TPK2 TPK3 TPO1 TPO4 TRM112
TRS65 TVS1 UBC4 UBP5 UIP5 UTR2 VAM6 VHC1 VHR1 VHR2 VID24 VNX1 VPS55 VRP1 VTS1 WHI3 WHI4 XBP1 YAR066W YBL081W YCX1 YDL109C YDR249C YDR541C YEA4
YGK3 YGR035C YHK8 YHL008C YHL012W YHP1 YHR138C YIA6 YJL163C YJR056C YJR115W YKE4 YKR075C YLR108C YLR297W YMR209C YNL046W YNR014W YOL036W YOR062C YOX1 YPL039W YPL068C YPL113C YPL162C
YRM1 ZAP1 ZIP2 ZRG17 ZRT2
